Organism: Dictyostelium discoideum
Source: Gene Ontology annotations
Aspect: molecular function
Evidence codes: IBA biological aspect of ancestor; IEA electronic annotation; ISS sequence or structural similarity

Genes annotated directly (1):
- hibch: enables, IEA; ISS; IBA

Genes annotated directly: enables, IEA; IBA (4):
DDB_G0267598 DDB_G0267600 DDB_G0269756 DDB_G0287741

GO term: 3-hydroxyisobutyryl-CoA hydrolase activity
Catalysis of the reaction: 3-hydroxy-2-methylpropanoyl-CoA + H2O = CoA + 3-hydroxy-2-methylpropanoate.
Identifier: GO:0003860
Parent terms: is a short-chain fatty acyl-CoA hydrolase activity
